Structure: RMF
Species: Caenorhabditis elegans
Database: WormBase anatomy annotations
Description: Neuron class of two motoneurons, which innervate head muscles via NMJs in the nerve ring.
Identifier: WBbt:0006841
Parent terms: is a nerve ring neuron; is a head motor neuron
Child terms with annotated genes: RMFR (29); RMFL (29)

Genes expressed here: enriched, WBPaper00061651 (87):
- 21ur-7131 (ncRNA)
- aip-1 (AN1-type domain-containing protein)
- arcp-1 (ANK_REP_REGION domain-containing protein)
- C01G5.25 (uncharacterized protein)
- C14A11.5 (Death domain-containing protein)
- C29H12.6 (uncharacterized protein)
- casy-1 (Calsyntenin C-terminal domain-containing protein;Secreted calsyntenin-1)
- ceh-27 (Homeobox domain-containing protein)
- cho-1 (High-affinity choline transporter 1)
- chp-1 (Cysteine and histidine-rich domain-containing protein 1)
- cog-1 (Homeobox domain-containing protein)
- col-89 (Nematode cuticle collagen N-terminal domain-containing protein)
- cpna-5 (Copine family protein 5)
- crls-1 (Cardiolipin synthase (CMP-forming))
- dyrb-1 (Dynein light chain roadblock)
- egl-21 (Carboxypeptidase E)
- enpl-1 (Endoplasmin homolog)
- F36D4.4 (G-protein coupled receptors family 1 profile domain-containing protein)
- F40A3.6 (uncharacterized protein)
- F40A3.7 (G-protein coupled receptors family 1 profile domain-containing protein)
- F44E5.4 (Heat shock protein 70)
- F44E5.5 (Heat shock protein 70)
- F54B3.4 (Neuropeptide-Like Protein)
- F59B8.1 (Daxx;SPX domain-containing protein;uncharacterized protein)
- flp-24 (VPSAGDMMVRF-amide)
- fmi-1 (Cadherin EGF LAG seven-pass G-type receptor fmi-1)
- frm-10 (FERM domain-containing protein 8)
- glr-2 (Glutamate receptor 2)
- glr-5 (GLutamate Receptor family (AMPA))
- gopc-1 (Golgi-associated PDZ and coiled-coil motif-containing protein)
- gst-7 (putative glutathione S-transferase 7)
- his-41 (putative histone H2B 3)
- hrpc-1 (RRM domain-containing protein)
- hsp-16.11 (Heat shock protein Hsp-16.1/Hsp-16.11)
- hsp-16.2 (Heat shock protein hsp-16.2;SHSP domain-containing protein)
- hsp-16.41 (Heat shock protein Hsp-16.41)
- hsp-70 (Heat shock protein 70)
- ilys-4 (lysozyme)
- K04D7.6 (Serpentine receptor class gamma)
- K06A4.2 (uncharacterized protein)
- K07C11.8 (uncharacterized protein)
- lgc-4 (Ligand-gated ion channel 4)
- lgc-47 (Ligand-gated ion channel 50)
- linc-7 (ncRNA)
- lron-5 (LRRCT domain-containing protein)
- M60.7 (SOCS box domain-containing protein)
- micu-3 (EF-hand domain-containing protein)
- mks-3 (Meckelin)
- nlp-15 (Neuropeptide-Like Protein)
- nlp-21 (Neuropeptide-Like Protein)
- nlp-48 (Neuropeptide-Like Protein)
- nlp-52 (Neuropeptide-Like Protein)
- nlp-68 (Neuropeptide-like protein 68)
- nlp-81 (Neuropeptide-Like Protein)
- nlp-88 (Neuropeptide-Like Protein)
- nlp-91 (Neuropeptide-Like Protein)
- npp-1 (Nucleoporin Nup54 alpha-helical domain-containing protein)
- npr-29 (putative G-protein coupled receptor npr-29)
- nssp-43 (SnoaL-like domain-containing protein)
- nssp-51 (Neuropeptide-Like Protein)
- nssp-52 (Neuropeptide-Like Protein)
- nssp-80 (Neuropeptide-Like Protein)
- pab-2 (Polyadenylate-binding protein)
- pac-1 (GTPase-activating protein pac-1;PH domain-containing protein;Rho-GAP domain-containing protein)
- pck-2 (Phosphoenolpyruvate carboxykinase)
- pdi-2 (Protein disulfide-isomerase 2)
- pdi-6 (Protein disulfide-isomerase A6 homolog)
- pgal-1 (putative peptidyl-alpha-hydroxyglycine alpha-amidating lyase pgal-1)
- R01H2.7 (Calsyntenin-1-like)
- R05H11.2 (uncharacterized protein)
- R10F2.4 (RRP12-like protein)
- R12G8.1 (Phorbol-ester/DAG-type domain-containing protein)
- sbt-1 (Neuroendocrine protein 7B2)
- scp-1 (Sterol regulatory element-binding protein cleavage-activating protein;WD_REPEATS_REGION domain-containing protein)
- sol-1 (Suppressor of lurcher protein 1)
- spe-27 (Spermatocyte protein spe-27)
- spg-20 (Inheritance of peroxisomes protein 1)
- srlf-7 (SXP/RAL-2 family protein Ani s 5-like cation-binding domain-containing protein)
- tent-5 (polynucleotide adenylyltransferase)
- ubql-1 (Ubiquilin)
- unc-42 (Homeobox protein unc-42)
- unc-55 (Nuclear hormone receptor unc-55)
- W02C12.2 (CX3C2 protein;Proteolipid protein 2)
- W03G11.4 (uncharacterized protein)
- Y17D7C.3 (pseudo)
- Y41C4A.17 (ncRNA)
- ZC449.4 (Ac108)

Further genes annotated to more specific terms (25):
C35E7.11, ceh-100, ceh-21, ceh-30, ceh-38, ceh-39, ceh-41, ceh-44, ceh-48, ceh-58, ceh-74, ceh-82, ceh-88, ceh-89, dop-2, dop-6, flp-12, glr-1, lgc-38, lim-4, lin-41, mpz-1, ser-1, unc-17, zag-1
